immune response-activating cell surface receptor signaling pathway
Homo sapiens, Gene Ontology annotations

The series of molecular signals initiated by an extracellular ligand binding to a receptor on the surface of a cell, leading to the activation or perpetuation of an immune response.

Identifier: GO:0002429
Synonyms: activation of immune response by cell surface receptor signaling pathway; immune response-activating cell surface receptor signalling pathway
Parent terms: is a immune response-activating signaling pathway; is a immune response-regulating cell surface receptor signaling pathway
Child terms with annotated genes: innate immune response activating cell surface receptor signaling pathway (64); complement receptor mediated signaling pathway (17); Fc receptor mediated stimulatory signaling pathway (24); antigen receptor-mediated signaling pathway (148)
Aspect: biological process
Evidence codes: IBA biological aspect of ancestor; IDA direct assay; IEA electronic annotation

Genes annotated directly (5):
- MICB (MHC class I polypeptide-related sequence B): involved in, IDA PMID:11491531
- NCR3 (natural cytotoxicity triggering receptor 3): involved in, IDA PMID:18852879; IEA; IBA
- BLK (BLK proto-oncogene, Src family tyrosine kinase): involved in, IEA
- BAG6 (BAG cochaperone 6): involved in, IDA PMID:18852879
- LCK (LCK proto-oncogene, Src family tyrosine kinase): involved in, IEA

Further genes annotated to more specific terms (236):
ABL1, AKT1, AP3B1, BANK1, BAX, BCAR1, BCL10, BCL2, BLNK, BMX, BTK, BTN1A1, BTN2A1, BTN2A2, BTN2A3P, BTN3A1, BTN3A2, BTN3A3, BTNL10P, BTNL2, BTNL3, BTNL8, BTNL9, C3, C3AR1,
C5AR1, C5AR2, CD14, CD19, CD247, CD276, CD28, CD38, CD3D, CD3E, CD3G, CD4, CD79A, CD79B, CD8A, CD8B, CHUK, CLEC2A, CLEC2B, CLEC2D, CLEC6A, CLEC7A, CMKLR1, COLEC10, COLEC11,
CR1, CR2, CREBBP, CSK, CTLA4, DENND1B, ECSIT, EIF2B1, EIF2B2, EIF2B3, EIF2B4, EIF2B5, EP300, ERMAP, FCER2, FCHO1, FCN1, FCN2, FCN3, FFAR2, FGR, FPR1, FPR2, FPR3, FYB1,
FYB2, FYN, GATA3, GPLD1, GPR32, GPR32P1, GPR33, GRB2, HCK, HHLA2, HLA-A, HLA-DPB1, HLA-DQB1, HLA-DRB1, HLA-DRB3, ICOSLG, IFNG, IGHA1, IGHA2, IGHD, IGHE, IGHG1, IGHG2, IGHG3, IGHG4,
IGHM, IGKC, IGLC1, IGLC3, IGLC6, IGLC7, IKBKB, IKBKG, INPP5D, IRAK1, IRAK2, IRAK4, IRF3, ITGAM, ITK, KHDRBS1, KIR2DS2, KLHL6, KLRC1, KLRC2, KLRC3, KLRC4, KLRD1, LAT, LAT2,
LAX1, LBP, LCP2, LILRA2, LIME1, LIMK1, LY96, LYN, MALT1, MAP3K7, MASP1, MASP2, MBL2, MEF2C, MNDA, MOG, MS4A1, MYD88, MYO1G, NCKAP1L, NFAM1, NFATC2, NFKB1, NFKBIA, NFKBID,
NFKBIZ, NMI, NOS2, NR4A3, OAS1, PAK1, PAK2, PAK3, PDE4B, PDE4D, PIK3AP1, PIK3CA, PIK3CD, PLA2G6, PLCG1, PLCG2, PLD2, PLEKHA1, PLPP4, PRAM1, PRKCB, PRKCD, PRKCE, PRKD2, PTK2,
PTPN22, PTPRC, PTPRJ, RAB11FIP2, RBCK1, RC3H1, RC3H2, RELA, RFTN1, RGCC, RIPK2, RNF31, S100A14, SCIMP, SH2B2, SIVA1, SKAP1, SLA2, SLC39A6, SOS1, SPG21, SPPL3, SRC, STOML2, SYK,
TBK1, TEC, THEMIS, THEMIS2, THY1, TICAM1, TICAM2, TIRAP, TLR2, TLR4, TLR5, TNFRSF21, TNIP2, TNIP3, TRAC, TRAF3, TRAF6, TRB, TRBC1, TRBC2, TRDC, TRGC1, TRGC2, TRIL, TXK,
TYROBP, UBE2N, VAV1, VAV2, VAV3, VTCN1, WNK1, YES1, ZAP70, ZC3H12A, ZNF683
